Set: Hypertriglyceridemia
Species: Homo sapiens
Database: Enrichr library PhenGenI Association 2021
Set type: genes mapped to variants associated with a trait
Resource: https://www.ncbi.nlm.nih.gov/gap/phegeni

Genes (50):
BAZ1B, NPHP1, MTND4P3, SPATA31H1, MRPL51P1, LPL, TBL2, STAG3L4, LINC00861, APOA4, LAMC2, FNTA, ABCA12, CAPN5, CDH19, TDRD15, OR7E2P, RPL30P9, MIR4436B2, MESTP2, GTF3C2-AS1, APOA5, PAFAH1B2, SIK3, IGBP1P5,
ATIC, RPL15P15, LINC00598, RPS27P19, INTS10, DCTD, FAN1, ZPR1, BUD13, RPL21P71, FZD4, MAGI2, GTF3C2, GCKR, RASSF3, LAMC1, RNA5SP87, TRIB1, MIR1305, PLSCR5, ALOX5, MYO7A, MIR5011, MTLN, ANXA2
